MP_ABNORMAL_PONTINE_NUCLEI_MORPHOLOGY
Mus musculus, MSigDB 2026.2.Mm, Mammalian Phenotype Ontology

any structural anomaly of nuclei in the basal pons, intermingled among the descending axons from the cortex, that receive neocortcial input and give rise to many axons that cross the midline to enter the contralateral cerebellum

Exact source: MP:0020560

Members (7):
- Efcab3 (EF-hand calcium binding domain 3)
- Dcc (DCC netrin 1 receptor)
- Tor1a (torsin family 1, member A (torsin A))
- Adgrg1 (adhesion G protein-coupled receptor G1)
- Usp14 (ubiquitin specific peptidase 14)
- Kif2a (kinesin family member 2A)
- Ntn1 (netrin 1)
